ErbB signaling pathway
Rattus norvegicus, miEAA, KEGG mature

microRNAs (11):
rno-let-7a-5p, rno-miR-145-5p, rno-miR-18a-5p, rno-miR-19b-3p, rno-miR-221-3p, rno-miR-222-3p, rno-miR-290, rno-miR-30c-1-3p, rno-miR-30c-5p, rno-miR-350, rno-miR-384-5p
